Organism: Sus scrofa
Source: Gene Ontology annotations
Aspect: biological process
Evidence codes: IEA electronic annotation

Genes annotated directly: involved in, IEA (5):
BLOC1S2 SIN3A CHD5 TOX C21orf91

Further genes annotated to more specific terms (1):
ASCL1

GO term: cerebral cortex neuron differentiation
The process in which a relatively unspecialized cell acquires specialized features of a neuron residing in the cerebral cortex.
Identifier: GO:0021895
Parent terms: is a forebrain neuron differentiation
Child terms with annotated genes: cerebral cortex GABAergic interneuron differentiation (1)
